norepinephrine metabolic process
Canis lupus familiaris, Gene Ontology annotations

The chemical reactions and pathways involving norepinephrine, a hormone secreted by the adrenal medulla, and a neurotransmitter in the sympathetic peripheral nervous system and in some tracts in the central nervous system. It is also the demethylated biosynthetic precursor of epinephrine.

Identifier: GO:0042415
Synonyms: levarterenol metabolic process; levarterenol metabolism; noradrenaline metabolic process; noradrenaline metabolism; norepinephrine metabolism
Parent terms: is a catecholamine metabolic process
Child terms with annotated genes: norepinephrine biosynthetic process (4)
Aspect: biological process
Evidence codes: IEA electronic annotation

Genes annotated directly (2):
- EDNRA (endothelin receptor type A): involved in, IEA
- RNF180 (ring finger protein 180): involved in, IEA

Further genes annotated to more specific terms (4):
MOXD2, DBH, TH, MOXD1
